Disease: Asymmetric growth
Species: Homo sapiens
Database: DisGeNET, all sources
UMLS: C4022025
Class: Finding

Score 0.1 to 0.3 (6):
HRAS, KRAS, NRAS, PIK3CA, IKBKG, ARL6IP6
